Organism: Homo sapiens
Source: Enrichr library lncHUB lncRNA Co-Expression
Set type: genes whose expression correlates most with the named gene across public RNA-seq samples
Resource: https://amp.pharm.mssm.edu/lnchub/

Genes (100):
- PRH1 (proline rich protein HaeIII subfamily 1)
- BNC2 (basonuclin zinc finger protein 2)
- TTC28 (tetratricopeptide repeat domain 28)
- RNF150 (ring finger protein 150)
- ADRA2C (adrenoceptor alpha 2C)
- ZNF503 (zinc finger protein 503)
- SMTN (smoothelin)
- MSRB3 (methionine sulfoxide reductase B3)
- CNN1 (calponin 1)
- ZNF467 (zinc finger protein 467)
- PPP1R12B (protein phosphatase 1 regulatory subunit 12B)
- MYLK (myosin light chain kinase)
- GPR39 (G protein-coupled receptor 39)
- ZNF414 (zinc finger protein 414)
- RPS27A (ribosomal protein S27a)
- MAMSTR (MEF2 activating motif and SAP domain containing transcriptional regulator)
- MYL9 (myosin light chain 9)
- AHDC1 (AT-hook DNA binding motif containing 1)
- PLN (phospholamban)
- FILIP1 (filamin A interacting protein 1)
- ATAD3C (ATPase family AAA domain containing 3C)
- HOXD4 (homeobox D4)
- IRAG1 (inositol 1,4,5-triphosphate receptor associated 1)
- TCF23 (transcription factor 23)
- NDE1 (nudE neurodevelopment protein 1)
- MYOCD (myocardin)
- ACTA2 (actin alpha 2, smooth muscle)
- PPP1R14A (protein phosphatase 1 regulatory inhibitor subunit 14A)
- CHRM2 (cholinergic receptor muscarinic 2)
- STON1-GTF2A1L (STON1-GTF2A1L readthrough)
- RSPO3 (R-spondin 3)
- PDLIM7 (PDZ and LIM domain 7)
- REC8 (REC8 meiotic cohesin complex component)
- TGFB1I1 (transforming growth factor beta 1 induced transcript 1)
- OR11H12 (olfactory receptor family 11 subfamily H member 12)
- PDZRN3 (PDZ domain containing ring finger 3)
- KCNMA1 (potassium calcium-activated channel subfamily M alpha 1)
- AGBL5 (AGBL carboxypeptidase 5)
- PGM5 (phosphoglucomutase 5)
- CTXN1 (cortexin 1)
- DOK7 (docking protein 7)
- SVIL (supervillin)
- TSPAN2 (tetraspanin 2)
- FBXL22 (F-box and leucine rich repeat protein 22)
- SYNPO2 (synaptopodin 2)
- SERTM2 (serine rich and transmembrane domain containing 2)
- ANGPTL1 (angiopoietin like 1)
- VWA1 (von Willebrand factor A domain containing 1)
- LMOD1 (leiomodin 1)
- GTF2A1L (general transcription factor IIA subunit 1 like)
- DUSP19 (dual specificity phosphatase 19)
- FBXO21 (F-box protein 21)
- DCP1B (decapping mRNA 1B)
- OR11H1 (olfactory receptor family 11 subfamily H member 1)
- ZMYM3 (zinc finger MYM-type containing 3)
- SIMC1 (SUMO interacting motifs containing 1)
- KANK2 (KN motif and ankyrin repeat domains 2)
- KCNMB1 (potassium calcium-activated channel subfamily M regulatory beta subunit 1)
- NFIC (nuclear factor I C)
- SPEG (striated muscle enriched protein kinase)
- AKAP19 (A-kinase anchoring protein 19)
- HOXD3 (homeobox D3)
- HSPB6 (heat shock protein family B (small) member 6)
- PRR27 (proline rich 27)
- MEIS2 (Meis homeobox 2)
- MYL6B (myosin light chain 6B)
- LPO (lactoperoxidase)
- KRTAP21-1 (keratin associated protein 21-1)
- SLMAP (sarcolemma associated protein)
- MRGPRF (MAS related GPR family member F)
- GJD3 (gap junction protein delta 3)
- WT1 (WT1 transcription factor)
- IRF2BPL (interferon regulatory factor 2 binding protein like)
- MYH11 (myosin heavy chain 11)
- ASB2 (ankyrin repeat and SOCS box containing 2)
- JPH2 (junctophilin 2)
- DCX (doublecortin)
- CHRDL2 (chordin like 2)
- NEXN (nexilin F-actin binding protein)
- LPP (LIM domain containing preferred translocation partner in lipoma)
- ITGB1BP2 (integrin subunit beta 1 binding protein 2)
- ATP2B4 (ATPase plasma membrane Ca2+ transporting 4)
- RAI2 (retinoic acid induced 2)
- LYPD1 (LY6/PLAUR domain containing 1)
- CACNA1C (calcium voltage-gated channel subunit alpha1 C)
- MEIS1 (Meis homeobox 1)
- MAP3K20 (mitogen-activated protein kinase kinase kinase 20)
- BPIFA2 (BPI fold containing family A member 2)
- METTL24 (methyltransferase like 24)
- CSRP1 (cysteine and glycine rich protein 1)
- HTN1 (histatin 1)
- DENND2B (DENN domain containing 2B)
- CST4 (cystatin S)
- POPDC2 (popeye domain cAMP effector 2)
- STON1 (stonin 1)
- RBM38 (RNA binding motif protein 38)
- ACTG2 (actin gamma 2, smooth muscle)
- SOX12 (SRY-box transcription factor 12)
- RPS10 (ribosomal protein S10)
- BAG2 (BAG cochaperone 2)

Gene set: LINC01797
